Organism: Macaca mulatta
Source: Gene Ontology annotations
Aspect: biological process
Evidence codes: IBA biological aspect of ancestor; IEA electronic annotation

Genes annotated directly (1):
- SHLD1 (shieldin complex subunit 1): involved in, IBA; IEA

Genes annotated directly: involved in, IEA (8):
- HMCES (5-hydroxymethylcytosine binding, ES cell specific)
- KMT5C (lysine methyltransferase 5C)
- LOC114678803
- MAD2L2 (mitotic arrest deficient 2 like 2)
- PAXIP1 (PAX interacting protein 1)
- RIF1 (replication timing regulatory factor 1)
- TFRC (transferrin receptor)
- TP53BP1 (tumor protein p53 binding protein 1)

Further genes annotated to more specific terms (6):
- TNFSF13 (TNF superfamily member 13)
- PMS2 (PMS1 homolog 2, mismatch repair system component)
- MLH1 (mutL homolog 1)
- TNFSF12 (TNF superfamily member 12)
- MSH2 (mutS homolog 2)
- TGFB1 (transforming growth factor beta 1)

GO term: positive regulation of isotype switching
Any process that activates or increases the frequency, rate or extent of isotype switching.
Identifier: GO:0045830
Synonyms: positive regulation of class switch recombination; positive regulation of class switching; positive regulation of isotype switch recombination; up regulation of isotype switching; up-regulation of isotype switching; upregulation of isotype switching
Parent terms: is a positive regulation of immunoglobulin production; is a positive regulation of immunoglobulin mediated immune response; is a regulation of isotype switching; is a positive regulation of DNA recombination; is a positive regulation of B cell activation; is a positive regulation of developmental process
Regulates: positively regulates isotype switching
Child terms with annotated genes: positive regulation of isotype switching to IgA isotypes (6); positive regulation of isotype switching to IgG isotypes (4)
